Organism: Homo sapiens
Source: Enrichr library DisGeNET
Set type: genes associated with a disease
Resource: https://www.disgenet.org

Genes (26):
TLR4, SERPING1, CCL2, C3, SOD2, CD59, PAX5, CFB, IRF5, CFH, CCL5, TLR2, TNFRSF1A, IL2, CCL3, CCR1, LTA, HLA-DRB1, NOS2, STAT4, TNF, IL23R, SERPINA1, IL17A, TNFRSF1B,
CCR5

Gene list: Anterior uveitis
